# bronchiolitis obliterans

Organism: Mus musculus
Source: miEAA, MNDR mature

microRNAs (77):
- mmu-miR-1224-3p
- mmu-miR-3103-3p
- mmu-miR-124-3p
- mmu-miR-338-3p
- mmu-miR-302c-3p
- mmu-miR-690
- mmu-miR-21a-3p
- mmu-miR-665-5p
- mmu-miR-455-3p
- mmu-miR-299a-5p
- mmu-miR-363-5p
- mmu-miR-1943-3p
- mmu-miR-467b-5p
- mmu-miR-27a-3p
- mmu-miR-872-3p
- mmu-miR-467g
- mmu-miR-205-5p
- mmu-miR-1971
- mmu-miR-3076-3p
- mmu-miR-883b-5p
- mmu-miR-675-5p
- mmu-miR-1903
- mmu-miR-466e-5p
- mmu-miR-19b-3p
- mmu-miR-3062-3p
- mmu-miR-466d-3p
- mmu-miR-1952
- mmu-miR-20b-5p
- mmu-miR-491-5p
- mmu-miR-3474
- mmu-miR-134-5p
- mmu-miR-3103-5p
- mmu-miR-670-5p
- mmu-let-7e-5p
- mmu-miR-3064-3p
- mmu-let-7f-5p
- mmu-miR-5100
- mmu-miR-92a-2-5p
- mmu-miR-3100-3p
- mmu-let-7a-5p
- mmu-miR-709
- mmu-miR-466f-3p
- mmu-miR-3963
- mmu-miR-483-3p
- mmu-miR-302a-3p
- mmu-miR-592-3p
- mmu-miR-3544-3p
- mmu-miR-451a
- mmu-miR-376c-5p
- mmu-miR-503-5p
- mmu-miR-3961
- mmu-miR-3081-3p
- mmu-miR-5116
- mmu-miR-3072-3p
- mmu-miR-669i
- mmu-miR-185-3p
- mmu-miR-98-5p
- mmu-miR-466a-3p
- mmu-miR-1900
- mmu-miR-679-3p
- mmu-miR-2137
- mmu-miR-485-3p
- mmu-miR-3572-3p
- mmu-miR-677-3p
- mmu-miR-183-3p
- mmu-miR-320-5p
- mmu-miR-3473b
- mmu-miR-300-5p
- mmu-miR-669m-3p
- mmu-miR-151-5p
- mmu-miR-290a-3p
- mmu-miR-1947-3p
- mmu-miR-5616-5p
- mmu-miR-669n
- mmu-miR-1964-5p
- mmu-miR-1843b-3p
- mmu-miR-1912-5p
